cerebellar cortex development
Xenopus laevis, Gene Ontology annotations

The process whose specific outcome is the progression of the cerebellar cortex over time, from its formation to the mature structure. The cerebellar cortex is a thin mantle of gray matter that covers the surface of each cerebral hemisphere. It has a characteristic morphology with convolutions (gyri) and crevices (sulci) that have specific functions. Six layers of nerve cells and the nerve pathways that connect them comprise the cerebellar cortex. Together, these regions are responsible for the processes of conscious thought, perception, emotion and memory as well as advanced motor function.

Identifier: GO:0021695
Parent terms: is a animal gross anatomical part developmental process; part of cerebellum development
Child terms with annotated genes: cerebellar Purkinje cell layer development (5); cerebellar cortex morphogenesis (2)
Aspect: biological process
Evidence codes: ISS sequence or structural similarity

Genes annotated directly (1):
- clp1.L (cleavage factor polyribonucleotide kinase subunit 1 L homeolog): acts upstream of or within, ISS

Further genes annotated to more specific terms (5):
agtpbp1.L, lhx1.L, sez6l.S, sez6l2.L, sez6l2.S
